GO term: cellular response to gonadotropin-releasing hormone
Species: Gallus gallus
Database: Gene Ontology annotations
Description: Any process that results in a change in state or activity of a cell (in terms of movement, secretion, enzyme production, gene expression, etc.) as a result of a gonadotropin-releasing hormone stimulus. Gonadotropin-releasing hormone (GnRH) is a peptide hormone responsible for the release of follicle-stimulating hormone (FSH) and luteinizing hormone (LH) from the anterior pituitary. GnRH is synthesized and released by the hypothalamus.
Identifier: GO:0097211
Synonyms: cellular response to GnRH; cellular response to gonadotrophin-releasing hormone
Parent terms: is a cellular response to peptide hormone stimulus; is a response to gonadotropin-releasing hormone
Aspect: biological process
Evidence codes: IEA electronic annotation

Genes annotated directly (2):
- CRHBP (corticotropin releasing hormone binding protein): involved in, IEA
- GNRHR: involved in, IEA
